Set: PMC7518891-elife-58374-supp1.xlsm-0 585-SOX11 SOX11
Species: Homo sapiens
Database: Enrichr library Rummagene transcription factors
Study: PMC7518891
Set type: gene sets mined from supplementary tables of open-access papers
Resource: https://rummagene.com/

Genes (184):
KIF3C, MEIS3P1, SLC29A4, FAM171A2, HES7, SPRR1A, MST1L, INSIG1, PDE7A, ARHGEF25, NREP, BMF, PLEKHO1, ZBED3, PARD6G, KCNMB4, MMP11, HCN4, CDH2, ZNF670, PRSS23, SMOX, ZSCAN2, ZNF358, EVL,
ALS2CL, MATCAP1, TGM2, EFNB3, CYTH2, TOX, CADM4, RCOR2, ZNF821, SEMA6C, PLCG2, MMP2, BMERB1, YPEL1, CACNB3, SEPTIN3, PTGES, COMTD1, GRB10, ATAT1, LIPG, ADAMTS4, PAPPA, MICAL1, B4GALNT4,
IFI35, MAPK4, RRAS, TUBB3, DRAXIN, ZC4H2, MCF2L, STK38L, TAP2, LGALS9C, SMARCD3, FAM171A1, IGSF9, NELL2, CRISPLD2, MGAT5B, TP53I11, GPC2, THSD7A, CENPV, FYN, MAST1, NCEH1, SWT1, MACROH2A2,
ADAM12, KIAA1755, DNAJC22, EML2, NSG1, ALDH3B1, FKBP7, FZD2, RNF144A, BDH2, SH2D4A, PCDHGB1, MEIS3, LGALS9, LBH, SBK1, CDKN1C, ARHGEF19, EFR3B, PCDHB2, GPRC5A, CAPN12, BAIAP2L2, RNF122, SEPTIN5,
CRACD, LRRC27, ARNT2, CHRM1, NDRG4, MARCKSL1, PCDHGB2, VSIR, FAM227A, TEAD2, ULBP2, MEX3D, KALRN, PACC1, CTXN1, S100A14, F2R, IVL, FGFBP1, MST1, PLEKHA4, ULBP3, MAP3K12, ZFHX2, QRICH2,
MEX3A, CCNJ, MMP15, PLCG1, PDZD4, SLC6A16, TMEM59L, CDR2L, AGFG2, ACTN2, MEX3B, FAM3D, MDK, ZFTA, ARMH4, RHOF, TMEM86A, PPP1R15A, LGALS9B, FGF9, ZNF250, TUBB4A, ANO8, WNT6, TUBA1A,
RGL1, ZNF124, KLHDC7A, LRRC17, PIERCE1, KLHL7, TMEM98, ULBP1, HOXC9, TCF3, CMTM3, SALL2, ZNF136, RHOBTB1, RASSF2, CCDC40, OLFM2, CALML5, ABCG1, MAFB, ADAMTS7, DDAH2, TMSB15A, MEIS3P2, PLA2G4F,
HSD17B8, RAB26, CD14, DBN1, FBXO15, TGM5, TGIF2, CBX2, GNG4
